# RPS6KA2 (ribosomal protein S6 kinase A2)

Organism: Homo sapiens
Source: KEA3, PhosphoNetworks.rawKSI library
Content: substrates found on protein microarrays (PhosphoNetworks)

Substrates (214):
ABI2, ABRACL, AIM2, AKR1A1, ARIH2, ASAP2, ASAP3, ASCC1, ASCC3, ASPSCR1, BATF, BCL3, BRSK2, C1orf94, C22orf31, CAMK1D, CAMKK1, CBFB, CDK2AP1, CENPS, CHGB, CITED1, CKM, CRABP2, CRK,
CSDC2, CSDE1, CSK, CSRP1, CSRP3, CTBP1, CTTN, DDX17, DDX25, DDX4, DDX6, DNAJB2, EIF4A2, EIF4B, EIF4ENIF1, EIF4H, ELAVL2, ELMOD3, EP400, ERCC6L, ETS1, FAAP24, FAM110D, FBP1, FIP1L1,
FOXF1, FOXN3, FUBP1, G3BP1, GABPA, GAS7, GATA3, GPBP1L1, GTF2A1, HCLS1, HDAC3, HHAT, HNRNPH3, IRF5, IRF8, KAT5, KBTBD7, KCNIP2, KCNIP3, KCNIP4, KDM3B, KDM5D, KHDRBS2, KHDRBS3, KHNYN,
LARP7, LAS1L, LRRFIP1, LZTS3, MAGEA3, MAGEA4, MAGEB1, MAPK7, MAPKAP1, MAX, MBNL3, MCM7, MDM2, MDM4, MED15, MEIS2, MLF2, MLX, MYL9, MYRF, NANOS1, NAP1L1, NDUFA13, NFATC4, NKX2-3,
NONO, NPM3, NUDT3, NUP35, PAGE4, PARK7, PAXBP1, PDCD5, PDLIM5, PHF1, PIM2, PITX1, POLA2, POLR3K, POP7, PPIH, PPM1N, PPP1R8, PPP2R5D, PRDM10, PRDX1, PRMT3, PRMT8, PSMC2, QKI,
R3HDM2, RAB18, RABL3, RAD23B, RBBP9, RBM17, RBM38, RBPMS, RELA, RNF114, RNF4, RNH1, RPA1, RPA4, RSRC2, RUVBL1, RUVBL2, S100A11, SAFB2, SF1, SHC3, SIRT5, SMAD3, SMAD4, SMARCC2,
SNRPN, SOX2, SP100, SP140, SPAG7, SPEG, SRA1, SRRM3, SRSF1, SRSF2, SRXN1, SSBP4, SSX2, SSX3, STK4, SUMO4, TBC1D22A, TCERG1, TDP2, TEAD3, TFAP2C, TIA1, TOX, TRIM26, TRIM28,
TRIP10, TRIP4, TRIP6, TRMO, TSC22D4, TSNAX, TXN, UBE2A, UBE2B, UBE2I, UBE2K, UBE2V1, UBE2V2, UBXN1, UTP18, VHL, XPO1, XRCC1, XRCC4, YWHAH, ZBED1, ZBTB11, ZBTB39, ZBTB44, ZCCHC14,
ZDHHC5, ZFP30, ZFP36, ZHX1, ZMYM5, ZNF35, ZNF414, ZNF428, ZNF501, ZNF503, ZNF641, ZNF765, ZSCAN26, ZYX
